Sleep duration 1160
Homo sapiens, Enrichr library UK Biobank GWAS v1

Set type: genes mapped to variants associated with a trait
Resource: https://www.ukbiobank.ac.uk/tag/gwas/

Genes (63):
- GLIS3 (GLIS family zinc finger 3)
- STAG1 (STAG1 cohesin complex component)
- SCN9A (sodium voltage-gated channel alpha subunit 9)
- BUB3 (BUB3 mitotic checkpoint protein)
- TCF4 (transcription factor 4)
- DRD2 (dopamine receptor D2)
- MAX (MYC associated transcriptional regulator X)
- SLC17A3 (solute carrier family 17 member 3)
- BTN3A2 (butyrophilin subfamily 3 member A2)
- MAD1L1 (mitotic arrest deficient 1 like 1)
- PUM1 (pumilio RNA binding family member 1)
- HLA-A (major histocompatibility complex, class I, A)
- ZCCHC7 (zinc finger CCHC-type containing 7)
- UBL5 (ubiquitin like 5)
- H2BC11 (H2B clustered histone 11)
- CDH8 (cadherin 8)
- MSRA (methionine sulfoxide reductase A)
- GNAO1 (G protein subunit alpha o1)
- ZRANB2 (zinc finger RANBP2-type containing 2)
- CCSER1 (coiled-coil serine rich protein 1)
- TMEM107 (transmembrane protein 107)
- CUL9 (cullin 9)
- SCAND3 (SCAN domain containing 3)
- HSD17B12 (hydroxysteroid 17-beta dehydrogenase 12)
- FANCL (FA complementation group L)
- NPEPPS (aminopeptidase puromycin sensitive)
- ACVR2A (activin A receptor type 2A)
- PDE4B (phosphodiesterase 4B)
- SEMA6D (semaphorin 6D)
- RBFOX1 (RNA binding fox-1 homolog 1)
- PAX8 (paired box 8)
- ADCK1 (aarF domain containing kinase 1)
- IFI44 (interferon induced protein 44)
- FAM50A (family with sequence similarity 50 member A)
- FTO (FTO alpha-ketoglutarate dependent dioxygenase)
- MVK (mevalonate kinase)
- TRPC6 (transient receptor potential cation channel subfamily C member 6)
- TOMM22 (translocase of outer mitochondrial membrane 22)
- KCNJ12 (potassium inwardly rectifying channel subfamily J member 12)
- BBX (BBX high mobility group box domain containing)
- CELF4 (CUGBP Elav-like family member 4)
- FOXP2 (forkhead box P2)
- SLC8A1 (solute carrier family 8 member A1)
- DPYD (dihydropyrimidine dehydrogenase)
- CHCHD3 (coiled-coil-helix-coiled-coil-helix domain containing 3)
- PAM (peptidylglycine alpha-amidating monooxygenase)
- PPP1R10 (protein phosphatase 1 regulatory subunit 10)
- BLK (BLK proto-oncogene, Src family tyrosine kinase)
- SLC39A8 (solute carrier family 39 member 8)
- GRM5 (glutamate metabotropic receptor 5)
- DNM1L (dynamin 1L)
- SGCZ (sarcoglycan zeta)
- GNAS (GNAS complex locus)
- ERC2 (ELKS/RAB6-interacting/CAST family member 2)
- SAMD3 (sterile alpha motif domain containing 3)
- METTL15 (methyltransferase 15, mitochondrial 12S rRNA N4-cytidine)
- SHISA6 (shisa family member 6)
- TRPC7 (transient receptor potential cation channel subfamily C member 7)
- C1orf94 (chromosome 1 open reading frame 94)
- EPHA7 (EPH receptor A7)
- KSR2 (kinase suppressor of ras 2)
- SLC6A3 (solute carrier family 6 member 3)
- MFHAS1 (multifunctional ROCO family signaling regulator 1)
